dilatation of the abdominal aorta
Homo sapiens, Harmonizome dataset HPO Gene-Disease Associations

Link: http://compbio.charite.de/hpoweb/showterm?id=HP:0005112
Set type: phenotype
Association: gene-phenotype associations by mapping disease genes to disease phenotypes
Measurement: association by data aggregation

Genes (7):
- TGFBR2 (transforming growth factor beta receptor 2)
- FBLN5 (fibulin 5)
- ACTA2 (actin alpha 2, smooth muscle)
- PRKG1 (protein kinase cGMP-dependent 1)
- FBN1 (fibrillin 1)
- TGFBR1 (transforming growth factor beta receptor 1)
- MED12 (mediator complex subunit 12)
